# MK 2461

Organism: Homo sapiens
Source: Enrichr library DGIdb Drug Targets 2024
Set type: protein targets of a drug or compound
Resource: https://dgidb.org/

Genes (10):
- FGFR1 (fibroblast growth factor receptor 1)
- FGFR2 (fibroblast growth factor receptor 2)
- FLT4 (fms related receptor tyrosine kinase 4)
- KDR (kinase insert domain receptor)
- MERTK (MER proto-oncogene, tyrosine kinase)
- MET (MET proto-oncogene, receptor tyrosine kinase)
- MST1R (macrophage stimulating 1 receptor)
- NTRK2 (neurotrophic receptor tyrosine kinase 2)
- NTRK3 (neurotrophic receptor tyrosine kinase 3)
- PDGFRB (platelet derived growth factor receptor beta)
